GOBP_REGULATION_OF_PRESYNAPTIC_MEMBRANE_POTENTIAL
Mus musculus, MSigDB 2026.2.Mm, GO biological process

regulation of presynaptic membrane potential

Exact source: GO:0099505

Members (43):
Htr3a Kcnc2 Grik1 Kcnma1 Kcnc1 Kcna1 Scn10a Kcnj11 Gabrb2 Scn1a Gria1 Kcnh1 Gabrr1 Kcnc4 Grik2 Gabra1 Kcnj8 Gabrb1 Kcna2 Kcnmb4 Grin2a Grik4 Grin1 Gria4 Grin2d
Gria2 Kcnj3 Scn2a Rimbp2 Kcnq5 Glra1 Kcnj6 Gabra3 Grik3 Casr Gabra5 Grin2b Kcna4 Grin3b Grik5 Kcnj9 Gria3 Gabra2
